Organism: Bos taurus
Source: Gene Ontology annotations
Aspect: molecular function
Evidence codes: IEA electronic annotation

Genes annotated directly (1):
- POT1 (protection of telomeres 1): enables, IEA

GO term: G-rich single-stranded DNA binding
Binding to G-rich, single-stranded DNA.
Identifier: GO:1990955
Parent terms: is a single-stranded DNA binding
